Organism: Saccharomyces cerevisiae
Source: TFLink, small- and large-scale evidence

Targets (312):
PRM5, RAD17, SAC3, GPX2, MRS3, PCL10, ALT1, PRP11, STO1, GTO1, PHO11, MEP2, TFA2, MLH1, VHR2, RPS9A, MET16, SMB1, SFH5, LCD1, AIM6, PYK2, GLT1, ATG1, YPS1,
ECM38, RNR1, PRB1, GCR1, UTR5, APE1, CPA2, AAC1, VAC17, CHO2, RPL1B, DBR1, SRN2, BRO1, BAP2, FRE2, MIT1, RPA34, RPL34B, PRP22, ATF1, YGK3, RIO2, HSP26, UPC2,
RTS3, MAS2, IDP2, IKI3, GZF3, HST2, RPS22B, ICT1, GIM5, CUP1-2, NET1, ARG4, OSH7, MSI1, OPT2, FRS2, VAB2, CTR1, LYS21, PPH3, LYS20, PHO5, SDC1, HOS1, PUT1,
CAR1, ARP7, RPL31B, BCK1, MSS1, PGC1, BUD28, ALD4, TRS31, SLS1, CAN1, VPS27, CUP1-1, TAF8, RPL10, SRP40, PHO12, COS9, MUP1, PDR8, NOC4, KAP120, TAT1, BMT6, KDX1,
FUI1, SAM4, KIN2, BTN2, ITC1, RPN10, GDS1, TAT2, SFG1, RPS23A, JIP5, CCE1, PTR2, MIC27, ALD2, DUR1, RPN7, SUB2, RPS31, XYL2, GAT1, GIT1, TY1A-DR1, TRM3, DAL4,
MCH4, HSK3, RLM1, DAL7, CMC1, OPY1, GID8, TLG1, BOP2, RPS1B, VBA1, QDR3, ERG28, TVP15, CWP2, PEX2, GNP1, PFA4, AFG2, UGA4, GAT2, RBG2, UGA2, ALD3, MCT1,
RPL31A, HO, ZPR1, RPS13, UBC6, RRG1, DAL3, ARG3, ACO1, AGE2, MGA2, RCR1, TMC1, OPT1, BCY1, SIL1, FES1, KCC4, PRM4, RPS25B, ATP7, MTR10, GPT2, MED11, DAL2,
CKS1, TIM21, PCH2, AQR1, ODC2, PAF1, RPL27A, TAH1, NOT5, MDH2, GLC7, SAM3, NHA1, KAE1, MEX67, ERG25, MSC6, SHE9, HEM12, ALD5, IPT1, DAL1, RPS7B, TIP41, YTH1,
CDC53, ERF2, YEA4, AGP1, DIM1, BAT2, HHT1, TFB2, GCV2, YCK1, MBA1, HSP42, URA1, GUD1, PCL1, ADD66, HXK1, CPS1, TY1B-DR1, TEF1, NPR2, SIP4, MNL2, NOP2, NRK1,
PRI1, SER3, ASN1, EFM4, TIF4632, AVT1, YMR1, PHO13, KIC1, SIS1, CHA1, SIT1, MEP3, GLN1, UGA3, SMT3, REG1, DAL5, ZRT1, UME6, ISU2, UBC4, GAP1, NRG1, YSC83,
UTH1, MF(ALPHA)1, ARO8, MNN1, STM1, BAP3, RPS23B, LEU2, CYS4, RFC5, EDC2, RNH1, BUD3, RPS4A, CMK2, TRM13, COG2, GAL10, PRE7, ARG1, DIA1, FTH1, ICY1, RNY1, BOR1,
PHM6, DIA4, SWI1, IST2, UGA1, DLD3, GRX3, SDH7, PHO8, LSB1, GDH1, DIS3, MLP1, GLY1, MTH1, OAC1, SCT1, MKT1, LSM2, UTR2, GIS3, UBP1, DCV1, KGD4, HNM1,
RCN2, ECM31, GDH2, SLI15, HSP78, IES6, MBF1, XDJ1, RFA3, TMA20, FAR10, DIP5

Transcription factor: DAL81 (Dal81p)
